# Renpenning syndrome

Organism: Homo sapiens
Source: Alliance of Genome Resources disease annotations
Evidence codes: IAGP association of genotype and phenotype; IEA electronic annotation

An intellectual disability that is characterized by small head size (microcephaly), long narrow face, short stature, small testes, and intellectual deficit which follows X-linked inheritance and presents most often in males.

Associated genes (1):
- PQBP1 (polyglutamine binding protein 1): implicated, IAGP | implicated via orthology, IEA based on Pqbp1 (Mmu), pqbp-1.1 (Cel)

Identifier: DOID:0060179
Synonyms: Golabi-Ito-Hall syndrome; Hamel Cerebropalatocardiac Syndrome; MRX55; MRXS3; MRXS8; Porteous Syndrome
Parent terms: is a syndromic X-linked intellectual disability; is a X-linked recessive disease; is a cerebral palsy
